ZNF683 (zinc finger protein 683)
Homo sapiens, ChEA3 tissue library, lung

Content: genes co-expressed with the factor in samples of this tissue

Co-expressed genes (300):
CXCR3, TRAC, CORO1A, CD2, LCK, CD3E, SEPTIN1, CD8A, PTPRCAP, STK17B, APOBEC3G, PVRIG, PTPN7, CD8B, TBC1D10C, CD3G, RAC2, TRBC2, THEMIS, AC013264.1, APOBEC3C, SIT1, PSTPIP1, ABCD2, RASAL3,
FASLG, UBASH3A, FCRL6, LIME1, GPR174, ITGB7, KLRC4-KLRK1, TRAV12-2, SCML4, KLRK1, ABI3, GZMH, CD3D, APOBEC3H, CLEC2D, TRAF3IP3, GZMM, TRAV36DV7, CYP4F22, SKAP1, MAP4K1, ITGAE, CXCR6, CCR5, PTPRC,
SASH3, PTPN22, ZAP70, CD96, NKG7, APBB1IP, GZMA, ARHGAP15, IKZF3, AOAH, CISH, RP11-75L1.2, SP140, LSP1, SLAMF7, ITGA4, TRAV5, ADGRG5, CYFIP2, TRAV17, LAG3, SELPLG, STAT4, TMEM229B, HCST,
IL32, GPR171, IFNG, SH2D1A, HERPUD2, GPR68, TRBC1, GAB3, ARHGAP30, EMB, CAMK4, PYHIN1, TIGIT, TRGC2, JAKMIP1, RP4-583P15.14, ARHGAP9, SNX20, ARRDC5, CCL4, CD27, PDCD1, AGAP2, ANKRD44, TAPBP,
ARPC2, KLRC4, JAK3, SIRPG, GIMAP1-GIMAP5, GPR25, GZMB, GZMK, NHERF1, IFITM1, RESF1, TTC24, CD200R1, C16orf54, PRKACB, CD37, CALHM2, GIMAP4, TRAT1, GVINP1, DEF6, SAMD3, IL2RB, DENND2D, PRKCQ,
TRBV13, BCL11B, IL16, TOMM20P2, NELL2, GIMAP7, LIMD2, TRAV19, TRAV14DV4, IL9R, TRBV7-9, TRAV1-1, ICAM3, TRBV6-5, CD8B2, ACAP1, IGHV1OR15-1, RP11-294C11.4, PTPN4, PARP8, DENND1C, CTSW, SHISA5, LY9, NFATC2,
SLA, LEPROTL1, RCSD1, ZFYVE28, TRBV6-1, FCMR, NLRC3, PSMB10, PPM1M, ARAP2, LAT, KLRG1, CBLB, HCLS1, CD244, ARHGAP45, ITGAL, FAM120B, IL27RA, CD5, STK4, KLRC2, APOBEC3D, TRBV10-2, SPN,
OXNAD1, TRAV12-1, FGD3, TRIM21, ARHGEF3, CD48, UCP2, SH2D2A, FYB1, TRAV24, P2RY10, CD84, PRF1, TRGV2, CD69, TRAV21, GNG2, LTB, INPP5D, CCL5, ASB2, MATK, RGS19, ARHGAP25, KLHDC7B,
MYO1G, ARHGEF6, TRBV2, TRAV9-2, FTH1P22, KLRC1, IL10RA, IL2RG, PPP2R5C, WNT1, GBP5, TRAV38-2DV8, MBP, PATL2, TRAV26-2, RAPGEF6, CTC-432M15.3, TRAV3, IKZF1, LCP1, NCR3, PTGDR, NLRC5, SP4, ZNF800,
RP11-217O12.1, EVI2A, TRAV20, RGS14, RP4-742C19.12, PPP2R2B, RASSF1, GIMAP1, EXOC2, AL078584.1, TRBV4-1, TOX, DENND1B, TRAV13-1, CYTH4, TMC8, CEP85L, CTD-2017C7.3, IL21R, EOMES, RHOH, CRTAM, CD52, TRAV38-1, MOB3A,
PLEKHF1, TRGV10, RBL2, CD6, SLFN12L, CXCR4, CCL4L2, GNGT2, TRAV26-1, CRLF3, ARHGDIB, RP11-16E23.4, TRAV25, TAGAP, TRBV6-6, RP11-693N9.2, C1orf56, GIMAP2, LPXN, CD53, TRBV7-8, CD101, TRAV35, CD247, RP1-130H16.18,
TRAV4, ZNF831, PIK3CG, PTPN6, RASA2, GYG1, KLF12, TRBV20-1, KCNAB2, ATF7IP, ITGB2, TRBV10-3, PRKCH, INPP4B, ITM2A, TRAV13-2, TRAV10, PSME1, TRBV4-3, TRAV34, IPCEF1, MCOLN2, TMSB4XP4, TRBV6-2, TRAV8-1
